microRNA set: KATNB1
Species: Homo sapiens
Database: miEAA, NPInter mature

microRNAs (7):
hsa-miR-1197 hsa-miR-185-3p hsa-miR-25-3p hsa-miR-328-3p hsa-miR-4306 hsa-miR-4644 hsa-miR-665
